PKCG (protein kinase C gamma)
Homo sapiens, KEA3, The Kinase Library library

Content: substrates predicted from peptide-array kinase motifs

Predicted substrates (920):
AATF, ABCB1, ABCC5, ABR, ACAP1, ACIN1, ACO1, ADAM10, ADCY2, ADD1, ADD2, ADD3, ADRA1A, ADRA2A, ADRB1, ADRB2, AEBP2, AFAP1, AGAP3, AHNAK2, AHR, AKAP12, AKAP5, AKAP6, AKAP9,
ALKBH5, ALYREF, AMPD2, AMPH, ANK3, ANKRD33B, APC, APIP, AQP9, ARFGEF2, ARHGAP10, ARHGAP11A, ARHGAP21, ARHGAP22, ARHGAP35, ARHGAP39, ARHGAP9, ARHGEF11, ARHGEF12, ARHGEF16, ARHGEF17, ARHGEF18, ARHGEF26, ARHGEF5, ARRB1,
ARVCF, ATF1, ATF7IP, ATOSB, ATP1A1, ATP8B1, ATR, ATRX, ATXN2, ATXN7, ATXN7L3, AURKB, BARD1, BCCIP, BCL11B, BCL7C, BCORL1, BICD1, BIRC6, BLNK, BLTP2, BLVRA, BMP2K, BMPER, BNC1,
BORCS6, BRD1, BRD2, BTK, C2CD2, C2CD2L, CABLES2, CACNA1B, CACNG2, CAMSAP1, CAMSAP2, CAMSAP3, CAPN1, CAPN2, CARD9, CASKIN2, CASP3, CASP6, CASR, CBX3, CBX4, CBX8, CCDC120, CCDC8, CCDC86,
CCDC88B, CCT6A, CD74, CDC25A, CDC25B, CDC27, CDC42BPA, CDC42BPB, CDC7, CDCA2, CDCA7, CDCA8, CDK13, CDK16, CDK17, CDK9, CDKN1C, CDR2L, CENPA, CENPK, CEP128, CEP131, CEP170B, CEP41, CHD1,
CHD4, CHEK2, CHERP, CHKB, CHRM1, CHRNA4, CIC, CKAP2, CLCN1, CLCN2, CLCN3, CLINT1, CLK2, CLK3, CLK4, CLOCK, CNP, COBLL1, COIL, COPS7A, CPSF6, CPSF7, CPT1C, CRACR2B, CREB1,
CRTC1, CRYBG1, CRYBG3, CSDE1, CT83, CTDSPL2, CWF19L2, CYS1, CYTH1, CYTH2, DAB2, DAPK3, DAXX, DAZL, DCBLD1, DDA1, DDX1, DDX20, DDX3X, DDX5, DDX56, DEF6, DENND1C, DENND2B, DENND3,
DEPDC5, DERL1, DES, DGAT1, DGKD, DGKG, DGKZ, DLC1, DLG5, DLGAP4, DMAP1, DMXL1, DNAJB9, DNTTIP1, DNTTIP2, DOCK10, DOCK6, DOCK8, DOT1L, DR1, DRD2, DSN1, DSP, DTL, DUOX1,
DVL3, DYNC1LI2, E2F1, EDNRA, EFCAB14, EFS, EGFR, EHBP1, EHD2, EHD4, EI24, EIF2S2, ELFN1, EMC4, EML3, ENGASE, EP300, EPB41L4B, EPS8L1, EPS8L2, ERBB2, ESF1, ESR1, ESR2, ETHE1,
ETV1, ETV5, EXOC3L2, F11R, FAM171A2, FAM219A, FAM47A, FARP2, FASN, FBXW7, FEN1, FGF1, FGF2, FGG, FHDC1, FHOD1, FMNL2, FMNL3, FNBP1, FOSL2, FOXG1, FOXJ2, FOXK1, FOXK2, FOXO1,
FOXO3, FOXO4, FOXP1, FOXP3, FOXP4, FRMD4B, FRYL, FSCN1, FTSJ3, FXYD1, GABRB3, GANAB, GAS2L1, GAS7, GATA1, GATA2, GATA3, GATA6, GEM, GHRL, GIPC1, GIT2, GJA1, GJB1, GLUL,
GMIP, GNA15, GNAI1, GNAI2, GNAI3, GNAT1, GNAT2, GNAT3, GNAZ, GNS, GPATCH11, GPATCH2, GPATCH8, GPKOW, GPR15, GPRC5A, GPRIN1, GRIA1, GRIK1, GRIN1, GRIN2B, GRK4, GRK7, GRM7, GRN,
GSK3A, GTF3C1, GTSE1, H1-10, H1-4, H2AC18, H2AC19, H2AC20, H2AC21, H2AC6, H2AX, H2BC3, HBP1, HDAC6, HECW1, HERC2, HEXIM1, HLA-A, HMGB1, HMGN1, HMGN5, HNRNPA1, HNRNPA1L2, HNRNPA3, HNRNPK,
HNRNPL, HOOK1, HOXA9, HPS3, HPSE, HRC, HTT, ICAM3, IFI16, IGF2BP3, IGFBP3, IGHMBP2, IL16, IL2RA, ILDR1, ILF3, ILK, INCENP, INO80C, INTS3, IRAG1, IRAG2, IRF2BP2, IRF2BPL, IRS1,
IRS2, JPH1, JUP, KALRN, KANK1, KANK3, KAT5, KCNAB2, KCNH2, KCNJ16, KCNJ8, KCNK12, KCNK9, KCNN2, KCNQ2, KCNQ5, KCTD10, KCTD15, KDM1A, KHDRBS1, KIAA0930, KIF11, KIF13A, KIF13B, KIF14,
KIF1C, KIF20A, KIF23, KIF24, KIF2A, KIF2C, KIF3A, KIFAP3, KIN, KIR3DL1, KIT, KLF10, KMT2A, KMT2D, KNG1, KNL1, KNOP1, KPNA3, KPNA6, KRAS, KRT18, KTN1, L1CAM, LAD1, LARP1,
LARP4B, LBR, LDB1, LEMD2, LHX3, LIMA1, LIMCH1, LIMK2, LIN28B, LLGL1, LLGL2, LMF2, LMNA, LPAR1, LRFN4, LRP2, LTF, LUC7L2, LYST, MACF1, MAGI3, MAP1S, MAP3K11, MAP7, MAPKAP1,
MAPRE2, MARCKS, MARCKSL1, MBP, MCF2L, MCM2, MCM4, MDC1, MDFI, MECP2, MEPCE, MICALL1, MIDEAS, MISP3, MITF, MKI67, MKNK2, MLF2, MLLT3, MLPH, MMP14, MORC3, MORF4L2, MPRIP, MRE11,
MSH6, MSX2, MTCL1, MTCL2, MTF2, MTMR10, MTMR14, MTUS1, MVD, MYBBP1A, MYBPC3, MYCT1, MYL9, MYO18A, MYO1E, MYO1F, MYO7B, MYOD1, NADK, NAV1, NAV3, NCAPD2, NCAPD3, NCF1, NCF4,
NCK1, NCK2, NCOR1, NCOR2, NDE1, NDUFS4, NEDD4, NEDD4L, NEO1, NF1, NF2, NFATC1, NFIC, NFKB2, NFKBIA, NGFR, NHERF1, NHSL1, NHSL3, NIFK, NKAP, NKTR, NKX3-1, NLGN4X, NLRP3,
NOC2L, NOLC1, NOP2, NOP56, NOP58, NOPCHAP1, NPM1, NR2F6, NRF1, NRSN2, NSD1, NSD2, NSMCE4A, NUCKS1, NUFIP2, NUMA1, NUMB, NUMBL, NUP133, NUP98, NUSAP1, OGFR, ORAI1, ORC2, OSBPL10,
OSBPL11, OSBPL1A, OSBPL3, OSBPL9, OTUD4, OXR1, P2RY2, PA2G4, PABPC1, PABPC1L2A, PABPC1L2B, PABPC3, PABPC4, PACS2, PACSIN2, PACSIN3, PAK2, PAK3, PAK4, PALLD, PALS2, PARP4, PCF11, PDCD4, PDE3A,
PDE3B, PDGFRA, PDLIM2, PDLIM3, PDXDC1, PEBP1, PEG3, PELI1, PER1, PFKP, PGBD3, PHACTR3, PHF2, PHF3, PHF6, PHLDB1, PIANP, PIGR, PIK3AP1, PIK3CG, PIKFYVE, PIM1, PIMREG, PIN1, PIP5K1A,
PIP5K1C, PITPNA, PITPNB, PKD2, PKP1, PKP4, PLCB2, PLCG2, PLCH1, PLD1, PLEC, PLEK, PLEK2, PLEKHA3, PLEKHA5, PLEKHA6, PLEKHG3, PLEKHN1, PLEKHO1, PLIN5, PLK1, PLPP7, PLXNB1, PML, PNPO,
POLR3D, POM121C, PPARA, PPARGC1A, PPHLN1, PPIL4, PPIP5K2, PPM1H, PPP1CA, PPP1R10, PPP1R12A, PPP1R12B, PPP1R12C, PPP1R13L, PPP1R3G, PPP1R8, PPP2R5A, PPP2R5D, PREX1, PRICKLE3, PRM2, PRP4K, PRPF38B, PRPF40A, PRRC2A,
PRRC2C, PRRT3, PSEN1, PTGDR2, PTPN12, PTPN14, PTPN22, PTPN6, PXN, PYGO2, RAB25, RAB40C, RAD17, RAD18, RALA, RALB, RALBP1, RALGAPB, RANBP2, RANGAP1, RAP1GAP, RAP1GAP2, RAPGEF6, RAPH1, RARA,
RARG, RASAL2, RASAL3, RASGRP1, RASGRP2, RASGRP3, RASSF1, RASSF8, RBBP6, RBL2, RBM12, RBM15B, RBM17, RBM25, RBM26, RBM34, RBM8A, RECQL5, REEP3, REM2, REPS1, REV3L, REXO4, RGL2, RGPD1,
RGPD2, RGPD3, RGPD4, RGPD5, RGPD6, RGPD8, RGS18, RICTOR, RIF1, RIPOR3, RND3, RNF111, RNF213, RNF217, RNF40, RNMT, RNPC3, ROCK2, RPL15, RPL28, RPL4, RPP38, RPS27, RPS27L, RPS6,
RPS6KB2, RPS7, RPTOR, RRAD, RSBN1, RSL1D1, S1PR1, S1PR4, SAC3D1, SAMSN1, SART1, SASH3, SBSPON, SCAF1, SCAF11, SCAF4, SCARF2, SCN5A, SCN7A, SELL, SENP1, SEPTIN2, SEPTIN9, SERF2, SETD2,
SF1, SF3B1, SFSWAP, SGCB, SH2B1, SH3RF2, SHC1, SHISA2, SHROOM3, SLA2, SLC12A5, SLC14A2, SLC18A2, SLC18B1, SLC39A7, SLC45A4, SLC66A2, SLC8B1, SLC9A1, SLC9A5, SMARCC1, SMCHD1, SMN1, SMN2, SMPD3,
SNAI2, SON, SORBS1, SOX9, SP100, SPAG5, SPAG9, SPATS2L, SPECC1, SPEN, SPN, SPNS1, SQSTM1, SRBD1, SRC, SRGAP2, SRP19, SRRM1, SRRM2, SRRM3, SRSF1, SRSF10, SRSF2, SRSF3, SRSF4,
SRSF5, SRSF6, SRSF7, SRSF8, SRSF9, SSB, SSRP1, SSTR5, STK38, STK38L, STK39, STON2, STYX, SUN1, SUPT16H, SVIL, SYNE4, SYNPO2, SYT6, SYTL1, SYTL2, TACC1, TACC2, TACC3, TACSTD2,
TAF15, TAF2, TAF4, TANC1, TAOK1, TAOK2, TASOR, TBC1D10B, TBC1D4, TCEAL1, TCF20, TCF3, TERT, TFAP2A, TFEB, TGFB1I1, TGM2, TICRR, TJAP1, TJP1, TJP2, TJP3, TKFC, TMEM169, TMEM238,
TNFRSF1A, TNFRSF4, TNNI3, TNNT2, TNRC6B, TNRC6C, TOPBP1, TOR4A, TP53, TP53BP1, TP53RK, TPX2, TRA2A, TRA2B, TRIM17, TRIP12, TRMO, TRMT11, TROAP, TRPC1, TRPC6, TRPM8, TRPS1, TRPV1, TRPV6,
TSC22D4, TSLIG3A, TSN, TTBK1, TTF1, TTN, TUBB, TUBB2A, TUBB2B, TUBB4B, TUSC2, TWIST1, U2SURP, UBASH3B, UBE2O, UBR5, UCKL1, UFD1, UHRF1, UNC13D, UNK, USP1, USP24, USP32, USP35,
USP43, USP54, UTP20, VCP, VDR, VEPH1, VHL, VIM, VIRMA, VPS13D, VRK1, VTN, WDR11, WDR13, WDR37, WIPF1, WIPF2, WNK1, WNK4, YBX3, YWHAB, YWHAG, YWHAZ, YY1, ZC3H11A,
ZC3H11B, ZC3H13, ZC3HAV1, ZCCHC17, ZDHHC5, ZFC3H1, ZFP36L1, ZFP91, ZFYVE26, ZIC1, ZIC2, ZIC5, ZNF148, ZNF212, ZNF24, ZNF592, ZNF609, ZNF687, ZNF830, ZZZ3
